Organism: Homo sapiens
Source: PathWhiz, Enrichment Map gene sets

Genes (21):
- SDHD (succinate dehydrogenase complex subunit D)
- SDHA (succinate dehydrogenase complex flavoprotein subunit A)
- SDHC (succinate dehydrogenase complex subunit C)
- IDH3B (isocitrate dehydrogenase (NAD(+)) 3 non-catalytic subunit beta)
- CS (citrate synthase)
- SDHB (succinate dehydrogenase complex iron sulfur subunit B)
- DLD (dihydrolipoamide dehydrogenase)
- ACO2 (aconitase 2)
- PC (pyruvate carboxylase)
- PDHB (pyruvate dehydrogenase E1 subunit beta)
- MPC1 (mitochondrial pyruvate carrier 1)
- IDH3G (isocitrate dehydrogenase (NAD(+)) 3 non-catalytic subunit gamma)
- DLST (dihydrolipoamide S-succinyltransferase)
- MDH1 (malate dehydrogenase 1)
- DHTKD1 (dehydrogenase E1 and transketolase domain containing 1)
- DLAT (dihydrolipoamide S-acetyltransferase)
- FH (fumarate hydratase)
- SUCLG2 (succinate-CoA ligase GDP-forming subunit beta)
- PDHA1 (pyruvate dehydrogenase E1 subunit alpha 1)
- IDH3A (isocitrate dehydrogenase (NAD(+)) 3 catalytic subunit alpha)
- SUCLG1 (succinate-CoA ligase GDP/ADP-forming subunit alpha)

Pathway: 2-Ketoglutarate Dehydrogenase Complex Deficiency
Identifier: PW000525
